# background diabetic retinopathy

Organism: Rattus norvegicus
Source: Alliance of Genome Resources disease annotations
Evidence codes: IEA electronic annotation

This is the earliest stage of diabetic retinopathy, which involves damaged blood vessels in the retina beginning to leak extra fluid and small amounts of blood into the eye.

Associated genes (5):
- A2m (alpha-2-macroglobulin): implicated via orthology, IEA based on A2M (Hsa)
- Cat (catalase): marker via orthology, IEA based on CAT (Hsa)
- Flt1 (Fms related receptor tyrosine kinase 1): marker via orthology, IEA based on FLT1 (Hsa)
- Map3k8 (mitogen-activated protein kinase kinase kinase 8): marker via orthology, IEA based on MAP3K8 (Hsa)
- Pdgfb (platelet derived growth factor subunit B): marker via orthology, IEA based on PDGFB (Hsa)

Further genes annotated to more specific terms (1):
- Pdgfrb (platelet derived growth factor receptor beta)

Identifier: DOID:13208
Synonyms: BDR; non proliferative diabetic retinopathy; nonproliferative diabetic retinopathy; NPDR
Parent terms: is a diabetic retinopathy
Child terms with annotated genes: severe nonproliferative diabetic retinopathy (1)
